# GTP metabolic process

Organism: Homo sapiens
Source: Gene Ontology annotations
Aspect: biological process
Evidence codes: IDA direct assay; IEA electronic annotation; ISS sequence or structural similarity

The chemical reactions and pathways involving GTP, guanosine triphosphate.

Genes annotated directly (16):
- AK3 (adenylate kinase 3): involved in, IDA PMID:11485571; IEA
- AK4 (adenylate kinase 4): involved in, IDA PMID:19766732; IEA
- AK4P3 (adenylate kinase 4 pseudogene 3): involved in, IEA
- AMPD2 (adenosine monophosphate deaminase 2): involved in, IEA
- AMPD3 (adenosine monophosphate deaminase 3): involved in, IEA
- EFL1 (elongation factor like GTPase 1): involved in, IDA PMID:21536732
- ENTPD7 (ectonucleoside triphosphate diphosphohydrolase 7): involved in, IDA PMID:11278936
- GIMAP7 (GTPase, IMAP family member 7): involved in, IDA PMID:23454188
- GNAI3 (G protein subunit alpha i3): involved in, IDA PMID:19478087
- GTPBP1 (GTP binding protein 1): involved in, ISS; IEA
- LRRK2 (leucine rich repeat kinase 2): involved in, IDA PMID:21048939
- MFN1 (mitofusin 1): involved in, IDA PMID:27920125
- OPA1 (OPA1 mitochondrial dynamin like GTPase): involved in, IDA PMID:20185555
- RAB23 (RAB23, member RAS oncogene family): involved in, IDA PMID:22365972
- RAN (RAN, member RAS oncogene family): involved in, IDA PMID:26272610
- RHOQ (ras homolog family member Q): involved in, IDA PMID:10445846

Further genes annotated to more specific terms (10):
NME3, NME4, IMPDH2, NME9, NME1, NME6, NME7, NME2, IMPDH1, NME5

Identifier: GO:0046039
Synonyms: GTP metabolism
Parent terms: is a nucleoside triphosphate metabolic process; is a purine ribonucleotide metabolic process; is a purine ribonucleoside triphosphate metabolic process
Child terms with annotated genes: GTP biosynthetic process (10)
